Organism: Homo sapiens
Source: ChEA3 tissue library, other lower GI
Content: genes co-expressed with the factor in samples of this tissue

Co-expressed genes (300):
SLC25A36, FAM76B, TTC14, FGFR1OP2, SRSF10, FMR1, ZBTB26, CTD-2623N2.3, FAR1, SFPQ, TAS2R20, GOLGA8J, RP3-468K18.6, MYSM1, TRIM60P18, ZRANB2, PRPF39, UBXN4, TRMT13, RP11-724O16.1, DCAF17, CGGBP1, DCUN1D4, POLI, RP13-210D15.8,
ZDHHC17, ZNF770, MTX3, CTAGE7P, RP11-110I1.5, PAN3, IFT80, RP11-397J20.1, AC069282.6, ELOCP19, ELMOD2, MICU2, RP11-517P14.7, TIA1, STAM2, IMPG1, CCNJ, BBS10, ZBTB6, TIGD7, OSTCP1, UBA5, CCDC82, RP11-488L18.4, NXT2,
FOXD4L5, ZNF117, EFCAB7, CTD-2561J22.2, AC008914.1, RP11-255H23.5, VN1R83P, FBXO11, RANP4, LRRC39, MBTD1, CATSPERE, NOXRED1, BCLAF1, RP11-611L7.2, VPS26A, GTF2H2C_2, AGL, BMI1, ALG6, FAM199X, CLK4, CMTR2, RP11-258C19.4, RP11-242D8.2,
ZNF92, RP11-458F8.1, CTA-246H3.11, RCHY1, FNBP1L, DDX6, ARL13A, RP11-562I5.1, SLC25A40, ORMDL1, STXBP3, PAIP1P1, SYNCRIP, IGIP, ZNF204P, SNRNP48, PURB, RNF146, AC008746.5, PCMTD2, RNFT1, RBAK, ATG4C, GTF2A1, FASTKD3,
SLC68A2P, ZNF24, CLK1, IPO7, TMEM123, TRAPPC6B, NHLRC3, TMX3, CBR4, SPCS3, TAF5, AACSP1, PDIK1L, SCOC, EMC2, CHORDC1, EPM2AIP1, CALM2P2, THOC1, ZFP2, RCOR3, TRUB1, CARNMT1, RBM45, TRAPPC13,
TSLIG3B, ACTR2, USP1, BNIP3P17, CEPT1, ZBTB33, TAS2R6P, FAM8A1, PPP1CB, RANBP6, UFM1, PCMTD1, CERT1, TRA2A, CARF, ZNF107, UBE2K, MIS12, GXYLT1, NFYB, ZNF726, B3GALNT1, CHIC1, SOCS4, BIVM,
EIF4EP1, CTD-2062F14.2, CBFB, DDHD2, RP3-382I10.7, ZNF572, ZNF182, CNOT7, PNISR, TLCD4-RWDD3, RPE, IKZF5, ZNF833P, SEPTIN14, SPATA2P1, RP11-797H7.1, RP11-562I5.2, RP4-800G7.3, RP11-478C6.6, MIER1, LIG4, CCNT2, C2CD5, DCD, CNOT6,
RFXAP, GOPC, PCNP, PRPF40A, EIF1AX, RP11-326C3.16, RP11-526D8.11, YAP1, DENR, CTC-493P15.2, ZNF878, ARL15, CD46, RAD23B, MFSD8, AC007000.10, ETAA1, YIPF6, LRRC70, CH17-258A22.4, PPP4R3B, NUDT21, RBM26, GABPA, SMC6,
HNRNPH1, NDFIP1, RWDD4, ZBED8, APPL1, FCF1P2, SPIN3, BIRC2, POLR2KP1, MTATP6P26, PHF6, SLC25A46, SMIM17, CTD-2331H12.5, SLC10A5, MBLAC2, YWHAZP4, LYSMD3, JRKL, GNPDA2, VAMP4, RP11-536L3.4, SET, PAX6, ZNF354C,
CYYR1, WSB1, NAA16, TUBE1, SUZ12, GOLT1B, ORC2, SYCP2, TFAM, HNRNPA3, ERVFRD-3, AP1S2, PP2D1, RP11-382D8.3, LRRC40, SIRT1, DYNLT2, ENPP5, ERI1, MTND5P28, FPGT, RBBP4, TMEM263, MSANTD2, HMGN1,
DSCC1, C18orf54, SLC22A16, ODR4, NR2C1, PPWD1, ETNK1, IMPACT, RP11-586E1.1, RP11-678L1.1, KLHDC1, TRNT1, PEX3, ZNF181, DCUN1D1, CNEP1R1, INTS2, KLHL28, ZNF300, CREBZF, TMEM167A, TMEM167B, ZNF732, UBE2FP3, WDR5B,
FBXO3, HP1BP3, ZNF33A, CPSF6, RP11-474D14.2, AC079753.4, MTND6P21, DPY19L2P1, DCAF16, SNX14, ERGIC2, ZFYVE16, CCDC117, MAGOH2P, RFX3, MANEA, PTAR1, RP1-7G5.5, UHMK1, RAB5A, ECHDC1, NAA30, TBC1D15, CDC42, YTHDC2

Transcription factor: ZNF326 (zinc finger protein 326)
